MPO Gene-Phenotype Associations
Organism: Mus musculus (genes given as human orthologs)
Source: Harmonizome
observed phenotypes of transgenic mice collected from mouse phenotyping studies

FLVCR1 (hyperchromic macrocytic anemia; A type of anemia cahracterized by abnormally large erythrocytes with abnormally high amounts of haemoglobin. (Human Phenotype Ontology, HP_0004857))
HMX1, HOXA2 (enlarged gonial bone; increased size of the investing bone that lies on the surface of the malleus (Mammalian Phenotype Ontology, MP_0008383))
BMPER, SHH, TRPS1 (absent tracheal cartilage rings; absence of the 16-20 incomplete rings of hyaline cartilage forming the skeleton of the trachea (Mammalian Phenotype Ontology, MP_0004553))
FOXJ1 (absent oviduct epithelium motile cilium; absence of the multiple epithelial tiny, motile hair-like projections, which have a variable arrangement of axonemal microtubules, contains molecular motors, and beat with a characteristic whip-like pattern that promote transport of fluids and other cells across the epithelium of the oviduct (Mammalian Phenotype Ontology, MP_0011645))
HOXA2, HOXA3 (absent hyoid bone lesser horns; absence of shorter and more medial of the paired processes on either side of the hyoid bone (Mammalian Phenotype Ontology, MP_0009915))
GFRA2, NRTN (abnormal parasympathetic neuron morphology; any structural anomaly of the neurons of the autonomic nervous system that are responsible for innervation of smooth muscle, cardiac muscle and glands (Mammalian Phenotype Ontology, MP_0001037))
MEN1 (increased adrenal gland adenoma incidence)
FOXC1 (abnormal sternum body morphology; any structural anomaly of the middle and longest portion of the sternum, lying between the manubrium superiorly and the xiphoid process inferiorly; the body of the sternum (gladiolus), is considerably lengthier, narrower, and thinner than the manubrium, attaining its greatest breadth close to the lower end (Mammalian Phenotype Ontology, MP_0012512))
HSPG2, LAMC1, MPZ, PRX (increased schwann cell number; greater than normal number of cells that sheath the axons of the peripheral nervous system (Mammalian Phenotype Ontology, MP_0010742))
LEP, NPY2R, NPY4R (abnormal circulating pancreatic peptide level; anomaly in the amount of the 36-amino acid pancreatic hormone in the blood that is secreted mainly by endocrine cells found at the periphery of the islets of Langerhans in response to ingestions, and regulates gastric secretion, gastric emptying, pancreatic enzyme secretion, and appetite (Mammalian Phenotype Ontology, MP_0008459))
EMX2, LAMC1, PAX2, WNT9B (absent uterus; Aplasia of the uterus. (Human Phenotype Ontology, HP_0000151))
MAFB (abnormal otic capsule development; any anomaly in the embryonic cartilage covering that surrounds the inner ear mechanism and develops into bone (Mammalian Phenotype Ontology, MP_0010397))
APC, FOXH1, AFDN (absent neural folds; absence of the elevated margins of the neural groove (Mammalian Phenotype Ontology, MP_0012165))
NDUFS4 (abnormal cerebellum fastigial nucleus morphology; any structural anomaly of the most medial of the cerebellar nuclei; it receives its afferent input from Purkinje cells of the flocculonodular lobe and the vermis, and most of its efferent connections travel via the inferior cerebellar peduncle to the vestibular nuclei and to the medullary reticular formation (Mammalian Phenotype Ontology, MP_0009983))
OTOA, PCDH15 (abnormal hensen cell morphology; any structural anomaly in the supporting cells that form the lateral border of the organ of Corti, immediately to the outer side of Deiters' cells (Mammalian Phenotype Ontology, MP_0004303))
AGT, SIRT1 (abnormal urine antidiuretic hormone level; any change in the urine amount of the polypeptide hormone secreted by the posterior lobe of the pituitary gland (neurohypophysis) that increases mean arterial pressure by promoting vasoconstriction and reduces excretion of urine by increasing the reabsorption of water by the kidney tubules (Mammalian Phenotype Ontology, MP_0011542))
IGFBP3, INHBA, MSTN, SSPN, TRIM55, TRIM63 (increased quadriceps weight; increase in the weight of the group of four muscles (rectus femoris, vastus intermedius, vastus lateralis, and vastus medialis) which extend down the front of the thigh and are the major extensors of the knee joint (Mammalian Phenotype Ontology, MP_0010226))
CDKN1A, CXCR2, IKZF1, POLB, PRKCH, TRAF3IP2 (enlarged cervical lymph nodes; increased size of the lymph nodes found near the neck and shoulders (Mammalian Phenotype Ontology, MP_0008542))
ARSB, ARSG, ESR2, GALNS, GUSB, IDUA (abnormal glycosaminoglycan level; any change in the amount of glycosaminoglycan, including chondroitin sulfate, dermatan sulfate, keratan sulfate, heparin sulfate, heparin, and/or hyaluronan and other long unbranched polysaccharides consisting of a repeating disaccharide unit (Mammalian Phenotype Ontology, MP_0011475))
EDA (abnormal sweat gland physiology; any functional anomaly of the coiled tubular glands of the skin that secrete sweat (Mammalian Phenotype Ontology, MP_0013368))
CAV1, ESR1, FSHR, PGR (enlarged endometrial glands; increase in the average size of the simple or branched tubular glands located in the mucous membrane of the uterus (Mammalian Phenotype Ontology, MP_0009251))
KEL, MT-ND6, XK, ZNF24 (decreased myelin sheath thickness; decrease in the depth of the insulating envelope that surrounds nerve fibers or axons (Mammalian Phenotype Ontology, MP_0011731))
AIRE, BCL3, IGHM, NFKB2, NKX2-3, TNF (abnormal metallophilic macrophage morphology; any structural anomaly of the macrophage cells that surround the white pulp of the spleen, adjacent to the marginal sinus (Mammalian Phenotype Ontology, MP_0008241))
CLOCK, GABBR1, GNRH1 (short proestrus; decrease in the length of the proestrous phase of the estrous cycle in female animals (Mammalian Phenotype Ontology, MP_0009015))
MITF, NRL, PDE6B, PRPH2, RD3 (absent retinal rod cells; absence of one of the photoreceptor cell types of the vertebrate retina, in which the photopigment is in stacks of membranous disks separate from the outer cell membrane (Mammalian Phenotype Ontology, MP_0008454))
TSC1, TSC2 (increased renal cystadenoma incidence; greater than the expected number of a benign epithelial neoplasm with a glandular organization and a cyst-like appearance arising in the kidney, occurring in a specific population in a given time period (Mammalian Phenotype Ontology, MP_0002045))
CACNA1A, TACR1 (decreased nerve fiber response intensity; reduction in the value for changes in the degree of de- or hyperpolarization or number of action potentials in response to a specific stimulus recorded in a single or several nerve fiber(s) (Mammalian Phenotype Ontology, MP_0003481))
BAG6, CELSR1, LOX, NFIB, VANGL2 (impaired branching involved in terminal bronchiole morphogenesis; partial or complete failure of the process in which the branched structure of the terminal bronchioles are generated and organized (Mammalian Phenotype Ontology, MP_0011032))
EDN1, EDNRA (aorta tubular hypoplasia; a diffuse narrowing of the lumen of the aorta (Mammalian Phenotype Ontology, MP_0010543))
PKD1 (increased renal hamartoma incidence)
